Organism: Homo sapiens
Source: miEAA, miRTarBase mature

microRNAs (28):
hsa-miR-4709-3p hsa-miR-1909-3p hsa-miR-100-3p hsa-miR-6811-5p hsa-miR-144-3p hsa-miR-4695-3p hsa-miR-496 hsa-miR-4270 hsa-miR-6736-3p hsa-miR-6787-3p hsa-miR-218-5p hsa-miR-6836-5p hsa-miR-6890-3p hsa-miR-660-3p hsa-miR-6132 hsa-miR-216a-5p hsa-miR-548c-3p hsa-miR-6754-5p hsa-miR-1304-3p hsa-miR-4645-3p hsa-miR-3185 hsa-miR-8077 hsa-miR-6511b-5p hsa-miR-4714-3p hsa-miR-4772-3p
hsa-miR-21-5p hsa-miR-4441 hsa-miR-6722-3p

microRNA set: SEMA5A
